# TRAM-dependent toll-like receptor 4 signaling pathway

Organism: Gallus gallus
Source: Gene Ontology annotations
Aspect: biological process
Evidence codes: IEA electronic annotation

The series of molecular signals initiated by a ligand binding to a toll-like receptor 4 where the TRAM adaptor mediates transduction of the signal. Toll-like 4 receptors are pattern recognition receptors that bind bacterial lipopolysaccharide (LPS) to initiate an innate immune response.

Genes annotated directly (2):
- PRKCE (protein kinase C epsilon): involved in, IEA
- RAB11FIP2 (RAB11 family interacting protein 2): involved in, IEA

Identifier: GO:0035669
Synonyms: TRAM-dependent TLR4 signaling pathway; TRAM-dependent toll-like receptor 4 signalling pathway
Parent terms: is a toll-like receptor 4 signaling pathway; is a TRAM-dependent toll-like receptor signaling pathway
